# base-excision repair, DNA ligation (GO:0006288)

Organism: Mus musculus
Source: miEAA, GO Annotations indirect mature

microRNAs (2):
mmu-miR-30e-5p, mmu-miR-124-3p
